Organism: Homo sapiens
Source: DSigDB
Evidence: Therapeutic Target Database

Inhibitor (6):
CA1 CA12 CA14 CA4 CA6 CA9

Compound: 1,6-Hexanediamine
